Persistent cavum septum pellucidum
Homo sapiens, Enrichr library DisGeNET

Set type: genes associated with a disease
Resource: https://www.disgenet.org

Genes (12):
CPLX1, CTBP1, DOK7, FGFRL1, LETM1, MUSK, NSD1, NSD2, PACS1, PIK3CA, RAPSN, SPECC1L
